Cognition
Homo sapiens, Enrichr library DisGeNET

Set type: genes associated with a disease
Resource: https://www.disgenet.org

Genes (53):
- AFF3 (ALF transcription elongation factor 3)
- ARHGAP15 (Rho GTPase activating protein 15)
- ATF7IP (activating transcription factor 7 interacting protein)
- ATXN2L (ataxin 2 like)
- BCL11A (BCL11 transcription factor A)
- BRWD1 (bromodomain and WD repeat domain containing 1)
- BSN (bassoon presynaptic cytomatrix protein)
- CACNA1I (calcium voltage-gated channel subunit alpha1 I)
- CELSR3 (cadherin EGF LAG seven-pass G-type receptor 3)
- CENPO (centromere protein O)
- CEP57 (centrosomal protein 57)
- CYB561D1 (cytochrome b561 family member D1)
- DCC (DCC netrin 1 receptor)
- DENND4A (DENN domain containing 4A)
- DISC1FP1 (DISC1 fusion partner 1)
- DPP4 (dipeptidyl peptidase 4)
- EFL1 (elongation factor like GTPase 1)
- ERBB3 (erb-b2 receptor tyrosine kinase 3)
- EXOC4 (exocyst complex component 4)
- FAM193A (family with sequence similarity 193 member A)
- FOXP1 (forkhead box P1)
- HCRTR1 (hypocretin receptor 1)
- HSF5 (heat shock transcription factor 5)
- IKZF4 (IKAROS family zinc finger 4)
- IVD (isovaleryl-CoA dehydrogenase)
- JMJD1C (jumonji domain containing 1C)
- LRRC14 (leucine rich repeat containing 14)
- LRRN2 (leucine rich repeat neuronal 2)
- LYL1 (LYL1 basic helix-loop-helix family member)
- MAPT (microtubule associated protein tau)
- MED27 (mediator complex subunit 27)
- MEF2C (myocyte enhancer factor 2C)
- NCOA1 (nuclear receptor coactivator 1)
- NEGR1 (neuronal growth regulator 1)
- PDE1C (phosphodiesterase 1C)
- PEF1 (penta-EF-hand domain containing 1)
- PLCL2 (phospholipase C like 2)
- PTPRF (protein tyrosine phosphatase receptor type F)
- RBM23 (RNA binding motif protein 23)
- SDCCAG8 (SHH signaling and ciliogenesis regulator SDCCAG8)
- SEMA3F-AS1 (SEMA3F antisense RNA 1)
- SEMA6D (semaphorin 6D)
- SLC22A23 (solute carrier family 22 member 23)
- SORCS3 (sortilin related VPS10 domain containing receptor 3)
- SPMIP2 (sperm microtubule inner protein 2)
- ST3GAL3 (ST3 beta-galactoside alpha-2,3-sialyltransferase 3)
- STAU1 (staufen double-stranded RNA binding protein 1)
- SYPL2 (synaptophysin like 2)
- TET2 (tet methylcytosine dioxygenase 2)
- TTLL11 (tubulin tyrosine ligase like 11)
- WDR19 (WD repeat domain 19)
- WNT3 (Wnt family member 3)
- WRAP53 (WD repeat containing antisense to TP53)
